Relations of Homo sapiens HPCAL1 in MSigDB transcription factor motif sets, through Pathway Commons

HPCAL1 has its expression controlled by AHR; CBFA2T2; CBFA2T3; CEBPA; FOXN1; FOXO4; IRF1; IRF2; IRF8; LEF1; NKX2-1; PAX4; RFX1; RUNX1; RUNX2; STAT1; STAT2; TFCP2; VSX1; ZEB1.